Set: cytoskeleton (GO:0005856)
Species: Danio rerio
Database: FishEnrichr library GO Cellular Component 2018
Set type: genes annotated to a Gene Ontology cellular component

Genes (201):
septin3, si:busm1-105l16, zgc:172075, map7d1b, rac3b, pleca, rhogd, septin5b, myoz2a, baiap2a, pstpip1a, arhgap32a, myoz1a, mtus1b, parvab, catip, pacsin2, synpo2la, pdlim7, fcho1, pstpip2, epb41a, si:ch211-282j17, lmod2a, si:dkey-1f12,
pacsin3, tmod2, zgc:91999, tubb5, dnm2a, cdc42, si:ch73-170d6, dnm1a, si:ch211-207i1, septin9a, rac3a, si:dkey-6b12, lrrc10, rhoua, rhoub, mtus2a, add2, epb41b, rhov, LOC100331508, map7a, dnm1b, rhoj, klhl17, eml2,
zgc:158689, sgip1b, syne3, msrb1a, mylipa, si:ch211-133l11, septin15, rhogc, epb41l4a, mtus1a, abracl, actb2, cdc42ep3, ablim1a, zgc:63587, actb1, myoz1b, si:dkey-88n24, cttnbp2nlb, cttnbp2nla, baiap2l2b, si:ch73-281i18, zgc:162239, septin12, gapdh,
prepl, tmod1, baiap2l2a, filip1b, ppp1r9a, dnm3a, ccdc69, zgc:172065, si:dkey-178k16, tagln2, cdc42ep4b, rhobtb2b, septin7a, baiap2b, arl3l1, epb41l5, epb41l3b, zgc:195077, pacsin1a, si:ch211-51c14, ppp1r9ba, map7d3, zgc:174719, ttc17, myoz2b,
cdc42ep4a, tpma, eml3, dclk2a, add3b, lmod3, saxo2, filip1a, ablim2, map7d1a, kank2, rhogb, dmtn, frmd3, kank4, sb:cb449, epb41l4b, parvb, rhobtb2a, kank3, si:dkey-103d23, parvg, zgc:171695, pacsin1b, gas7a,
ttll3, tmod4, add1, lmod1b, ppp1r9bb, lmod2b, sept2, rhoga, synpo2lb, cdc42l2, myoz3a, tbx5a, frmd5b, cdc42ep2, baiap2l1b, frmd6, ablim1b, si:dkey-201l21, septin10, syne1b, septin6, si:dkey-263f15, pstpip1b, map7d2a, ripor2,
nav1b, klhl41b, add3a, si:ch73-217b7, LOC793338, septin7b, rhobtb1, cdc42ep5, arl3l2, zgc:154093, peak1, parvaa, epb41l3a, synpo2b, kank1a, arl3b, si:dkey-187j14, rhoq, si:dkey-200c24, mylipb, fcho2, cdc42ep1a, smtnl2, si:ch211-163b2, si:dkey-207l24,
septin4a, sgip1a, cdc42ep1b, LOC108190739, si:ch211-51a19, LOC100005038, spast, map7d2b, septin9b, samd14, si:dkey-21o22, septin5a, lmod1a, kank1b, baiap2l1a, septin8b, eml1, si:ch211-285c6, septin8a, cdc42l, npm3, rhoh, ablim3, macf1a, arhgap32b,
ophn1
